# ZBTB10 (zinc finger and BTB domain containing 10)

Organism: Homo sapiens
Source: ChEA3 tissue library, lung
Content: genes co-expressed with the factor in samples of this tissue

Co-expressed genes (300):
UBR5, ARFGEF1, CHD7, FHIP1A, AZIN1, USP25, HOOK1, USP24, NRIP1, MED13, ERBIN, RIF1, LRBA, SP3, RLIM, RNF169, CD2AP, TP53BP2, PKN2, WDFY3, SHOC1, GNS, DICER1, NOTCH2, RP11-758M4.3,
ZZZ3, TBK1, BRAF, PDS5A, STRA8, FRYL, RANBP2, RBM12B, UBR3, NUFIP2, VCPIP1, ZNF254, EGFR, SLC6A3, MAP3K2, ATP6V1C1, RLF, BLTP1, ZNF704, DHX15, ZNF680, SLC5A3, GPBP1L1, HELZ, GLS,
SMC5, DYNC2H1, CHD1, CNOT1, ANKRD50, CLOCK, CEP350, NCOA2, RIMBP3C, ANKRD17, MDN1, CDK13, LTN1, RB1CC1, BRWD3, NRK, AHR, RP11-181D18.4, EFR3A, CXADR, UBE2W, PPP4R2, AFF4, FOXJ3, KDM6A,
FGA, MED13L, LANCL2, CASD1, ARHGAP42, ZNF736, ALMS1, ECPAS, UBE3A, ARL5A, SLC10A5, TPD52, PCM1, PTBP3, ZMYM2, MYSM1, ZC3H11A, PIP4K2C, FNBP1L, FAM13A, RASAL2, ZNF730, OGT, CHD8, HTT,
VOPP1, ARL5B, RP11-601H16.1, TBC1D30, KLHL23, CRYBG3, ARHGAP5, CHD6, PUM1, BDP1, PPP4R3A, SLC25A36, TRIP12, ASH1L, KMT2C, PTPDC1, PRR14L, MECOM, ZNF460, INTS8, SCAF8, ARHGAP12, PALS1, PATJ, ALPK3,
KHDC1L, U2SURP, PHF3, MGA, AFDN, DHX40, RFC1, CASK, NSD1, NUP98, SOS2, CSPP1, UHMK1, RC3H2, INO80, FUBP1, MIB1, KMT5B, YOD1, ADAR, SLC7A2, SENP6, FRS2, BTAF1, ARHGEF5,
MAP4K3, KDM5B, TRIM33, ITCH, BNIP3P24, RPE65, HSPD1P11, ZNF678, ATG2B, GAPVD1, ZBTB11, RP11-20I20.1, UBA6, UGCG, PIK3C2A, MTR, ASXL1, ZNF732, MAGI3, CHD2, USP34, PIK3CA, ZNF451, RBM27, SMARCA5,
BNIP3P42, OTUD4, ERRFI1, NAA30, KMT2A, ESRP1, BNIP3P39, SPAG9, SERBP1, PURB, VPS54, JPH1, PKP4, DMXL1, ESYT2, OS9, MAP3K9, EIF2AK3, PLEKHA7, ICE1, SEC61G, TAS2R64P, WDR27, CTNNB1, RAPH1,
NUP58, JMJD1C, LRIG3, PAWR, RICTOR, TPR, SIRT1, YBX1P7, IRX5, FNIP2, RP11-478C6.6, XPO4, KDM3A, ABCD3, UBN2, EPC2, ZBTB41, KLHL11, FGG, FGB, RBM47, MTND5P31, ZBTB44, TIPARP, SF3B1,
ZBED6, MERTK, DIP2B, ARHGEF34P, CAB39, FBXO34, FAM199X, HNRNPU, BRWD1, NUP205, DYRK1A, MKLN1, SP1, SUCO, CCDC93, SLC30A9, SIX4, STRN, TLK2, CDH1, NUP133, MTMR3, OTULIN, USP54, RP11-21M7.2,
PPP4R1, KCNQ3, AKAP9, TUT4, SEMA3E, ESRP2, HUWE1, TRIO, RBM12, STAU2, NR2C2, PLEKHA8, PHF8, FNDC3B, RP11-437B10.1, RP11-255H23.2, PHIP, ATP11C, ATL2, BNIP3P22, HECTD1, PANK3, PRKCI, LRP6, SMAD4,
ARHGEF12, DOP1A, PAXBP1, ZNF532, LRATD2, FRG1FP, TP53BP1, MTRNR2L1, GAREM1, AP1G1, RALGAPA2, OCLN, REV1, TRIM2, PRRC2C, PCDH7, NF1, CLDN12, N4BP2, RBAK, BTG3, NBEAL1, SNX13, ZFYVE16, DOCK1
